Relations of Homo sapiens IGSF9 in MSigDB transcription factor motif sets, through Pathway Commons

IGSF9 has its expression controlled by JUN.